Nerve - Tibial Male 40-49
Homo sapiens, Enrichr library GTEx Tissues V8 2023

Set type: genes expressed above or below average in a tissue or tissue sample
Resource: https://gtexportal.org/home/

Up-regulated or higher (100):
ARHGAP39 SLC2A1 ANGPTL7 MATN3 SLC25A48 EMILIN3 EXTL1 CDH19 DRP2 ITGB8 FGFBP2 DHH PTGFR LGI4 ST6GALNAC2 SORCS1 SEMA3B MICALL2 TLDC2 IGFBP6 FMNL3 NCMAP FOXD3 RTKN CNTF
VWA1 ARHGAP19 PRIMA1 FOXD2 SHC4 AFAP1L2 CLCN2 APOD FIGN ABCA8 MIA EHBP1 GLI1 KIF19 NGFR MAPK8IP1 GJC3 TMPRSS5 THSD7A SPTBN5 OR6B2 MPZ BIRC7 USP53 INF2
PLEKHA4 SHH SMCO3 OTUD7B IL17B HSPA12A ITGA6 SCN7A CLDN19 PRICKLE1 FRMD8 KANK4 SEMA4C GAS2L3 EBF2 FGF4 DCLK3 KCNK12 OR6B3 ABCA10 SEMA5A PAPLN PRX LMTK1 LCTL
VIT PRRG3 PTPRU EGFL8 CASKIN2 CDO1 WNT6 CADM4 EGR2 GNRH1 SFRP5 SECISBP2L PTPDC1 COL28A1 PMP22 SLC6A20 CLDN20 BMP8B ARHGEF10 SBSPON FOXD1 IL9 NEK1 ZDHHC8 TMEM215
